# pigment granule maturation

Organism: Sus scrofa
Source: Gene Ontology annotations
Aspect: biological process
Evidence codes: IEA electronic annotation

Steps required to form a membrane-bounded organelle into a pigment granule containing pigment. Maturation is a developmental process, independent of morphogenetic (shape) change, that is required for a cell or structure to attain its fully functional state.

Genes annotated directly (1):
- CD63 (CD63 molecule): involved in, IEA

Further genes annotated to more specific terms (7):
RAB32, RAB38, AP1G1, BLOC1S5, ANKRD27, AP3D1, BLOC1S3

Identifier: GO:0048757
Parent terms: is a developmental maturation; is a cellular pigment accumulation; part of pigment cell differentiation
Child terms with annotated genes: endosome to pigment granule transport (8)
